Relations of Homo sapiens MRPL1 in MSigDB transcription factor motif sets, through Pathway Commons

MRPL1 has its expression controlled by FOXO4; LEF1; PPARA; SP1; YY1.